Organism: Homo sapiens
Source: DisGeNET, all sources
Class: Disease or Syndrome

Score below 0.1, mostly text-mined (7):
MSTN IL6 SHBG SELENBP1 XPR1 NR1H4 CCHCR1

Disease: Advanced chronic liver disease
UMLS: C0860197
